Relations of Homo sapiens SH2B1 in curated interaction databases, through Pathway Commons

SH2B1 interacts with BRCA1 (BioGRID) [PMID 17565041]; CALM1 (BioGRID) [PMID 33961781, 35271311]; CALM2 (BioGRID) [PMID 33961781, 35271311]; CALM3 (BioGRID) [PMID 33961781, 35271311]; CCDC102B (IntAct/BioGRID) [PMID 28514442]; CCNF (BioGRID) [PMID 36114006]; CRK (IntAct/BioGRID) [PMID 35044719]; CSAD (IntAct/BioGRID) [PMID 25814554]; EGFR (IntAct/BioGRID) [PMID 16273093, 24658140, 25402006, 31585087, 31980649]; ERBB2 (BioGRID) [PMID 22973453]; ERBB3 (BioGRID) [PMID 22973453]; ERBB4 (BioGRID) [PMID 22973453]; FGFR3 (BioGRID/HPRD) [PMID 11827956]; FRS2 (IntAct) [PMID 24396070]; FRS3 (IntAct/BioGRID) [PMID 25814554]; GRB2 (IntAct/BioGRID/HPRD) [PMID 9742218, 9856458, 32296183]; HNRNPL (BioGRID) [PMID 28611215]; HOXB3 (IntAct) [PMID 12074588]; HUNK (IntAct) [PMID 35914814]; IGF1R (BioGRID) [PMID 15767667]; INSR (IntAct/BioGRID/HPRD) [PMID 9742218, 10594240, 15767667]; IRS1 (BioGRID) [PMID 15316008, 22974441]; IRS2 (BioGRID) [PMID 15316008]; JAK2 (IntAct/BioGRID/HPRD) [PMID 9343427, 12370803, 12551917, 15316008, 15767667, 17565041 and 1 more]; KCNJ15 (IntAct) [PMID 24396070].
SH2B1 interacts with KIAA0319 (IntAct/BioGRID/HPRD) [PMID 12421765]; MEF2A (IntAct/BioGRID) [PMID 25609649]; MET (IntAct/BioGRID) [PMID 24728074]; NTRK1 (BioGRID/HPRD) [PMID 9856458, 10708759]; NTRK2 (BioGRID/HPRD) [PMID 9856458, 12074588]; RHBG (IntAct/BioGRID) [PMID 21988832]; SH2B2 (BioGRID) [PMID 15767667]; SPSB4 (BioGRID) [PMID 33961781]; STAT3 (IntAct) [PMID 24396070].